Organism: Homo sapiens
Source: ChEA3 tissue library, liver
Content: genes co-expressed with the factor in samples of this tissue

Co-expressed genes (300):
ZNF512B, SLC2A4RG, BTBD2, PPIL2, ZBTB12, FGFR4, LSM14B, ZC3H7B, SOX12, FBXW4, SMPD4, ZNF444, LRRC45, MDC1, ERF, SOX13, ZNF787, ZNRF3, BRD4, IRF2BP1, HS6ST1, ARHGEF11, RTEL1, PELP1, MBD6,
SMARCD2, FGFR3, EHMT2, TAF4, MEX3A, AKT2, CRTC1, ZNF784, ASPSCR1, CHERP, MBD3, SYMPK, PPP6R2, BAG6, DDX54, TNRC18, EPN1, MAP2K7, CENPB, COL18A1, ARID1A, DHX16, FGFRL1, SETD1A, SPATA25,
RNF31, MAP3K11, CPSF1, POLRMT, WIZ, RING1, FAM222A, CCDC97, TAB1, PLXNB1, ATF6B, LRP3, CNNM3, ZNF282, FOXRED2, SLC38A10, FOXP4, FBRSL1, SCAF1, GTPBP6, ZNF777, STK36, PRPF6, SAP130, IQSEC1,
CACTIN, LRP5, SEMA4G, MTSS2, QARS, CTBP1, AHCY, CABIN1, XAB2, PCED1A, BRF1, SACK1H, SLC19A1, OBSL1, GGA1, RP11-1212A22.1, PTPN23, ZNF219, CHST13, OGFR, CEP131, KHSRP, PPP1R37, U2AF2, ZSWIM5,
DCAF15, APH1A, SMO, PRRC2A, CREB3L4, NR2F6, UNK, SP5, ZNF362, KIAA2013, RXRB, UCKL1, STK35, CAPN15, SNAPC4, LTBP3, ZNF768, ZNF517, TSNARE1, SCRIB, WDR6, RFX1, PABPC1L, ZNF740, FIZ1,
HCFC1, FAAP100, TRIM28, MYBBP1A, RPTOR, PRR12, AGPAT3, CTB-50L17.10, CDAN1, ANAPC2, RTL10, MEN1, PRPF19, PBX2, SMG5, CTDSP1, PCNX3, SH2B1, SLC12A9, TCF20, PNMA3, TSC2, DOT1L, ZNF358, TRIM26,
UPF1, DUS1L, MED24, PTMS, NCOA5, RGS12, SNTA1, PCYT2, USF2, SIX5, DVL1, PYGO2, SBF1, MTA1, RFNG, GPS1, IGLVIVOR22-1, INTS1, ERBB3, ABCD1, REXO1, PLCG1, RAC3, ADRA2C, GIGYF1,
HNRNPUL1, PDXP, RHBG, NOTUM, HDAC5, RECQL5, ANO7, SART1, RNF208, TOP1MT, CLUH, FZR1, NCAPH2, ZXDC, CIC, SMARCA4, DHX34, MAU2, ZNF579, ZNF142, MYCN, USP19, REPIN1, TMEM201, RP11-958N24.1,
XRCC3, WFIKKN1, MEX3D, FASN, HNF4A, IGDCC3, HDAC10, BRPF3, INO80B, FOXK2, TJAP1, SAMD1, FBL, DIDO1, MAVS, ZDHHC8, ZC3H4, SETD1B, TYSND1, C22orf46P, RNPEPL1, CERS4, CEBPA, ZNF865, VAV2,
CLK2, IPO4, PLA2G6, COL9A2, PNMA6A, CERS1, VARS2, RPL28, PHYHIPL, CTD-2318O12.1, UBTF, SLC26A1, CARD10, HIRA, ATXN7L2, AGAP3, NACC1, KMT2D, ZNF503, SREBF2, EFNA2, NPLOC4, TMEM94, PASK, PPP2R3B,
PTBP1, LZTS2, MED12, KLHL22, LONP1, LMF2, SF1, HDGF, CAMSAP3, PIAS4, DENND4B, RTKN, ETV4, ANO8, BCAM, PAK4, SRCIN1, TLE5, ATP6V0CP1, PHRF1, SRCAP, DAZAP1, KLHDC3, CASKIN2, FN3K,
AKAP1, TUT1, POLE, TRAPPC12, LINGO1, AMDHD2, RERE, CCDC71, PIK3R2, DCTN1, CTSZ, FBXO46, PPP1R12C, MGRN1, PI4KA, MACROH2A2, IGFBPL1, FBRS, TBC1D24, TAOK2, MAZ, ZNF687, VARS1, ZBTB46, DHX30

Transcription factor: PATZ1 (POZ/BTB and AT hook containing zinc finger 1)
